# establishment of mitochondrion localization, microtubule-mediated

Organism: Aspergillus nidulans FGSC A4
Source: Gene Ontology annotations
Aspect: biological process
Evidence codes: IEA electronic annotation

The directed movement of the mitochondrion to a specific location, by a process involving microtubules.

Genes annotated directly (1):
- ANIA_08874 (dynamin-related GTPase DNM1): involved in, IEA

Identifier: GO:0034643
Synonyms: establishment of mitochondrion localisation, microtubule-mediated; microtubule-mediated mitochondrion localization; mitochondrial localization, microtubule-mediated
Parent terms: is a microtubule-based movement; is a establishment of mitochondrion localization
